Organism: Homo sapiens
Source: DISEASES (Jensen lab), knowledge channel; confidence from 1 to 5

Genes annotated directly: confidence 5, MedlinePlus (5):
CACNA1A, FGF14, KCNA1, SCN2A, SLC1A3

Term: episodic ataxia
A hereditary ataxia characterized by sporadic bouts of ataxia with or without continuous muscle movement.
Identifier: DOID:963
Synonyms: hereditary episodic ataxia
Parent terms: is a hereditary ataxia
